Organism: Homo sapiens
Source: Enrichr library DisGeNET
Set type: genes associated with a disease
Resource: https://www.disgenet.org

Genes (17):
- CSF3R (colony stimulating factor 3 receptor)
- FLT3 (fms related receptor tyrosine kinase 3)
- ITGAM (integrin subunit alpha M)
- LAMC2 (laminin subunit gamma 2)
- ITGB2 (integrin subunit beta 2)
- IL6 (interleukin 6)
- MTR (5-methyltetrahydrofolate-homocysteine methyltransferase)
- KRAS (KRas proto-oncogene, GTPase)
- PRF1 (perforin 1)
- NRAS (NRAS proto-oncogene, GTPase)
- IL1B (interleukin 1 beta)
- LTBR (lymphotoxin beta receptor)
- CXCL8 (C-X-C motif chemokine ligand 8)
- ALB (albumin)
- APC (APC regulator of Wnt signaling pathway)
- CSF2 (colony stimulating factor 2)
- CACNA1A (calcium voltage-gated channel subunit alpha1 A)

Set: Pleocytosis
